Gene set: COGNITIVE FUNCTION
Species: Homo sapiens
Database: Enrichr library GWAS Catalog 2025
Set type: genes mapped to variants associated with a trait
Resource: https://www.ebi.ac.uk/gwas

Genes (75):
- LRRC8D (leucine rich repeat containing 8 VRAC subunit D)
- ARHGAP27 (Rho GTPase activating protein 27)
- TLE3 (TLE family member 3, transcriptional corepressor)
- VRK1 (VRK serine/threonine kinase 1)
- ZNF644 (zinc finger protein 644)
- WDR72 (WD repeat domain 72)
- DAPK1 (death associated protein kinase 1)
- TCTA (T cell leukemia translocation altered)
- TCF20 (transcription factor 20)
- NICN1 (nicolin 1, tubulin polyglutamylase complex subunit)
- CDKAL1 (CDKAL1 threonylcarbamoyladenosine tRNA methylthiotransferase)
- KANSL1 (KAT8 regulatory NSL complex subunit 1)
- LYSET (lysosomal enzyme trafficking factor)
- SEPTIN4 (septin 4)
- CTNNA2 (catenin alpha 2)
- RALGAPA2 (Ral GTPase activating protein catalytic subunit alpha 2)
- LRRC37A (leucine rich repeat containing 37A)
- RAB5B (RAB5B, member RAS oncogene family)
- FDX1 (ferredoxin 1)
- BRWD1 (bromodomain and WD repeat domain containing 1)
- KLHL2 (kelch like family member 2)
- RNF43 (ring finger protein 43)
- ERBB3 (erb-b2 receptor tyrosine kinase 3)
- BARHL2 (BarH like homeobox 2)
- NCOA1 (nuclear receptor coactivator 1)
- IKZF4 (IKAROS family zinc finger 4)
- TOMM40 (translocase of outer mitochondrial membrane 40)
- HERPUD2 (HERPUD family member 2)
- RHOA (ras homolog family member A)
- GFAP (glial fibrillary acidic protein)
- RAD51C (RAD51 paralog C)
- PCDH17 (protocadherin 17)
- CENPO (centromere protein O)
- FHIT (fragile histidine triad diadenosine triphosphatase)
- PDE4D (phosphodiesterase 4D)
- GLCCI1 (glucocorticoid induced 1)
- PALM2AKAP2 (PALM2 and AKAP2 fusion)
- SPSB1 (splA/ryanodine receptor domain and SOCS box containing 1)
- CHFR (checkpoint with forkhead and ring finger domains)
- MPP2 (MAGUK p55 scaffold protein 2)
- HS6ST3 (heparan sulfate 6-O-sulfotransferase 3)
- CYB561D1 (cytochrome b561 family member D1)
- ARHGAP18 (Rho GTPase activating protein 18)
- NRG1 (neuregulin 1)
- PPM1E (protein phosphatase, Mg2+/Mn2+ dependent 1E)
- SUOX (sulfite oxidase)
- CADM2 (cell adhesion molecule 2)
- RDX (radixin)
- PLEKHM1 (pleckstrin homology and RUN domain containing M1)
- MTMR4 (myotubularin related protein 4)
- RPS26 (ribosomal protein S26)
- SPOCK3 (SPARC (osteonectin), cwcv and kazal like domains proteoglycan 3)
- TRIM37 (tripartite motif containing 37)
- PLXNA4 (plexin A4)
- WDR19 (WD repeat domain 19)
- HSF5 (heat shock transcription factor 5)
- WNT3 (Wnt family member 3)
- CFAP99 (cilia and flagella associated protein 99)
- STAB1 (stabilin 1)
- AMT (aminomethyltransferase)
- ICA1 (islet cell autoantigen 1)
- BSN (bassoon presynaptic cytomatrix protein)
- PSMD14 (proteasome 26S subunit, non-ATPase 14)
- TEX14 (testis expressed 14, intercellular bridge forming factor)
- SKA2 (spindle and kinetochore associated complex subunit 2)
- MYH11 (myosin heavy chain 11)
- NT5DC2 (5'-nucleotidase domain containing 2)
- PTPRO (protein tyrosine phosphatase receptor type O)
- KCNK1 (potassium two pore domain channel subfamily K member 1)
- IP6K2 (inositol hexakisphosphate kinase 2)
- MTSS1 (MTSS I-BAR domain containing 1)
- AKAP6 (A-kinase anchoring protein 6)
- ABLIM2 (actin binding LIM protein family member 2)
- MAP3K14 (mitogen-activated protein kinase kinase kinase 14)
- WRAP53 (WD repeat containing antisense to TP53)
